microRNA set: Fbxw7
Species: Mus musculus
Database: miEAA, NPInter mature

microRNAs (9):
- mmu-miR-129-2-3p
- mmu-miR-136-3p
- mmu-miR-187-3p
- mmu-miR-1904
- mmu-miR-1941-3p
- mmu-miR-346-5p
- mmu-miR-582-3p
- mmu-miR-654-3p
- mmu-miR-664-3p
